Organism: Danio rerio
Source: ZFIN single-gene phenotypes, by affected structure or process
Aspect: zebrafish anatomy

Genes whose perturbation gives this phenotype (1):
- sp7 (Sp7 transcription factor): (tooth mineralization decreased process quality) sp7<hu2790/hu2790> ZDB-PUB-160320-10

Further genes annotated to more specific terms (5):
- atp2b1a (ATPase plasma membrane Ca2+ transporting 1a)
- cdh2 (cadherin 2, type 1, N-cadherin (neuronal))
- dlx3b (distal-less homeobox 3b)
- fosab (Fos proto-oncogene, AP-1 transcription factor subunit b)
- pitx2 (paired-like homeodomain 2)

Phenotype: ceratobranchial 5 primary tooth
Is a multi-tissue structure composed of dentine, enameloid and tooth pulp that develops from the dental organ. These are the first teeth to develop.
Identifier: ZFA:0005851
Parent terms: is a ceratobranchial 5 tooth
Child terms with annotated genes: tooth 5V (2); tooth 4V (5); tooth 2V (1); tooth 3V (3)
